microRNA set: positive regulation of epithelial to mesenchymal transition
Species: Mus musculus
Database: miEAA, miRPathDB GO Biological process mature

microRNAs (1):
mmu-miR-501-5p
